Disease: congenital stationary night blindness autosomal dominant 2
Species: Danio rerio
Database: Alliance of Genome Resources disease annotations
Description: A congenital stationary night blindness characterized by autosomal dominant inheritance that has material basis in heterozygous mutation in the PDE6B gene on chromosome 4p16.
Identifier: DOID:0110863
Synonyms: congenital stationary night blindness, Rambusch type; CSNBAD2
Parent terms: is a congenital stationary night blindness; is a autosomal dominant disease
Evidence codes: IEA electronic annotation

Associated genes (1):
- pde6b (phosphodiesterase 6B, cGMP-specific, rod, beta): implicated via orthology, IEA based on PDE6B (Hsa), Pde6b (Mmu)
